Organism: Mus musculus
Source: Enrichr library ChEA 2022
Set type: target genes near binding peaks of a transcription factor in ChIP experiments
Resource: https://maayanlab.cloud/chea3/

Genes (1209):
Abca2, Abcb8, Abcc3, Abcc5, Abhd13, Abr, Abtb2, Acbd4, Acsm3, Acta2, Actr1a, Actr3, Acy1, Adap2, Add3, Adipoq, Adipor1, Adnp2, Ado, Adrm1, Agap2, Agbl5, Ager, Agfg2, Aggf1,
Agl, Agpat1, Agpat5, Ahnak, Prg3, Aip, Aipl1, Aire, Ak5, Akap7, Akna, Aldh3b1, Alox12, Alpk2, Alpk3, Amd1, Amigo1, Amt, Amz1, Amz2, Anapc1, Ankle2, Ankrd49, Ankrd52, Anxa1,
Anxa13, Anxa9, Ap1b1, Ap1m2, Ap2b1, Ap4e1, App, Aqp3, Arf5, Arhgap17, Arhgap26, Arhgap27, Arhgap31, Arhgap9, Arhgef11, Arhgef2, Arid3a, Arih2, Arl16, Arl4a, Armc7, Arsa, Art4, Ascc2, Bnc1,
Aspg, Asph, Aspn, Asxl1, Asxl2, Atad5, Atg4d, Atp13a2, Atp2a2, Atp2b1, Atp6v1d, Atp6v1g1, Atp6v1g2, Atxn7l2, Aurkb, Azgp1, B3gnt3, B4galnt3, Bace2, Bad, Bahd1, Bambi, Baz2a, Bbs9, Bcl11a,
Bcl11b, Bcl2l10, Bcl2l11, Bcl2l13, Bcl6b, Bcs1l, Bfsp1, Bglap, Birc3, Birc5, Bphl, Brd2, Brd3, Brms1, Bspry, Bst1, Btbd2, Btn2a2, Btnl2, Bysl, Bzw2, C1rl, C2cd2, C2cd4c, C4b,
Cacnb1, Cacybp, Calb2, Calca, Calcb, Calu, Camk2n2, Camta2, Capn5, Capza2, Casp1, Casp12, Casp4, Casp8ap2, Casp9, Casq1, Catsper4, Cav2, Cbfa2t3, Cbln3, Cc2d1a, Cc2d1b, Cc2d2a, Ccdc126, Ccdc158,
Ccdc28b, Ccdc80, Ccdc83, Ccdc86, Ccdc88a, Ccin, Ccl2, Ccl4, Ccl7, Ccm2, Ccnd3, Ccndbp1, Ccng1, Ccr7, Cct4, Cct6a, Cd14, Cd28, Cd300a, Cd300c, Cd300lb, Cd300lf, Cd302, Cd44, Cd63,
Cd68, Cd7, Cd79b, Cd82, Cd9, Cdc16, Cdc25b, Cdc42, Cdc42ep5, Cdca5, Cdh15, Cdh23, Cdh3, Cdhr3, Cdk5rap2, Cdkn3, Cdr2l, Cebpb, Cel, Cela1, Cela2a, Celf5, Cenpk, Cenpo, Cep152,
Cep170, Cerkl, Cfl1, Chad, Chchd5, Chchd6, Chek1, Chpt1, Chrna9, Chst3, Chst5, Churc1, Cilp, Cimip2b, Clasp1, Clca2, Cldn19, Clec12a, Clec4e, Clec5a, Clk3, Cln8, Clps, Cltb, Cmas,
Cmbl, Cnga3, Cnih4, Cnksr1, Cnot4, Cnpy3, Cnr2, Cnrip1, Cntnap1, Col27a1, Col4a5, Col7a1, Commd5, Commd8, Copz1, Coq7, Coro1b, Coro6, Cox6a1, Cox6a2, Cox7a2, Cpeb4, Cplx3, Cpxm1, Crk,
Crlf3, Crtc2, Cryga, Cs, Csf2ra, Csf2rb, Csgalnact1, Csnk2a2, Ctbp1, Ctps2, Ctsf, Ctsk, Cul3, Cul9, Cwf19l2, Cyb561, Cyth1, Cytip, Cyth4, Dapk3, Daxx, Dbnl, Dcaf7, Dcaf8, Dclre1c, Dcps,
Dctn1, Dctn4, Dcun1d3, Dcun1d5, Ddit3, Ddx41, Ddx47, Degs1, Derl2, Dgkz, Dhrs11, Dhrs13, Dhrs7b, Diras2, Dlx2, Dnajb7, Dnajc16, Dnajc28, Dnajc7, Dnase1l2, Dnmt3b, Dnttip1, Dock7, Donson, Gpt,
Dpcd, Dpep3, Dpys, Dqx1, Dram2, Drc10, Dsn1, Dspp, Dtnbp1, Dtx4, Duox1, Dusp12, Dusp16, Dusp22, Dusp28, Dusp4, Dvl2, Dynlrb1, Eaf2, Ebag9, Ece2, Ecel1, Ecscr, Ecsit, Ehd1,
Eif2ak2, Eif2b2, Eif3b, Eif3j1, Eif4a1, Eif4enif1, Eif5a, Elane, Elmod2, Eme1, Emg1, Enc1, Endog, Eno3, Entpd7, Entpd8, Epb41l4b, Epcam, Epm2aip1, Eps8l1, Ercc4, Ergic3, Eri2, Esyt2, Etnk1,
Etv6, Evi2a, Exd2, Exosc4, Eya3, F10, F12, F3, F7, Fads1, Faim2, Fam110b, Fam120a, Fam167a, Fance, Fars2, Fastkd1, Fau, Fblim1, Fbxl12, Fbxl19, Fbxl5, Fbxl6, Fbxo22, Fbxo24,
Fbxo27, Fbxo47, Fbxw11, Fbxw5, Fcf1, Fcgr2b, Fgd4, Fgfbp3, Fgl2, Fibp, Fitm2, Fkbpl, Fli1, Flywch1, Fnbp1, Fndc8, Fnip2, Fntb, Foxo3, Fpgs, Frem3, Frg1, Fxyd2, Fxyd4, Fyco1,
Fzd7, Gadd45a, Gadd45b, Galnt14, Galnt5, Gamt, Ganc, Gapdh, Gas2l3, Gata3, Gata4, Gba2, Gcc2, Gch1, Gcnt1, Gcnt2, Gcsh, Gdf3, Gdi2, Gdpd1, Gemin8, Gfpt1, Gga1, Gga3, Ggta1,
Git2, Gja10, Glis2, Glod4, Gltp, Glyctk, Gmfg, Gna14, Gnai3, Gnaq, Gnb2, Gnb3, Gnrh1, Gon4l, Gp6, Gpbar1, Gpd1l, Gpd2, Gpr141, Gpr61, Gpr84, Gprc5c, Grap2, Grina, Gsdma,
Gstk1, Gsto2, Gstt4, Gtf3c2, Gtpbp1, Gtpbp2, Guk1, H6pd, Hcrt, Ppox, Hexa, Hexim2, Hhatl, Hhex, Hipk4, Hkdc1, Hlcs, Hmg20b, Hmgcs2, Hnf1a, Hnrnpa0, Hpdl, Hpgds, Hs3st2, Hsd17b2, Hsd17b3,
Hspa12b, Hspb1, Hvcn1, Hyal2, Hyou1, Ifna14, Ifnar2, Ifrd2, Ift122, Igf2bp3, Igfl3, Igsf6, Ikzf1, Il15ra, Il31, Impa1, Inca1, Ing1, Inpp4b, Inpp5b, Insrr, Ints5, Ip6k3, Ipo8, Ipp,
Iqcc, Irf4, Irgq, Islr2, Isy1, Itga5, Itgb2, Itpkb, Itsn1, Ivns1abp, Jak3, Jmjd8, Kank3, Kbtbd2, Kbtbd3, Kcnab3, Kcnk7, Kctd20, Kdm2b, Kdm6b, Kdr, Kif14, Kif1b, Kif24, Klf10,
Klf9, Klhdc1, Klhdc10, Klhdc8b, Klhdc9, Klhl25, Klrc3, Kng1, Kntc1, Kri1, L2hgdh, Lalba, Lamc1, Lamp1, Larp1, Lcp2, Lefty2, Leprotl1, Lilrb4a, Lime1, Tgs1, Lipc, Lipn, Litaf, Lmo1,
Loxl3, Lpar6, Lrp4, Lrrc2, Lrrc32, Lrrc63, Lrrk1, Lrrk2, Lsm12, Lsm4, Lta4h, Ltbp4, Luc7l, Ly6g6c, Ly9, Lyn, Lysmd1, M6pr, Bap1, Magohb, Malt1, Maml1, Manbal, Map3k14, Map3k3,
Map4k2, Mapre3, Mast2, Matn3, Mbd2, Mc1r, Mctp1, Mdfic, Mdm4, Med4, Med6, Mef2d, Metrnl, Mettl1, Mettl8, Mgrn1, Mib1, Mif4gd, Mios, Mip, Mkrn1, Mlh3, Mllt1, Mllt10, Mllt3,
Mmp12, Mmp19, Mmp25, Mmp8, Mnt, Mog, Mphosph9, Mpv17l2, Mrc1, Mrpl12, Mrpl28, Mrpl39, Mrpl45, Mrps10, Mrps24, Mrps5, Ms4a3, Ms4a7, Msrb3, Msto1, Psap, Mtdh, Mtf2, Mthfd1l, Mtmr2,
Mtpap, Mtrf1l, Mxd3, Mxi1, Mybl1, Myd88, Myl6b, Myo1c, Myo1e, Nmi, Myog, Myom3, Naa35, Naa38, Naglu, Nags, Nampt, Nasp, Ncf1, Ncf4, Nckap1l, Nckipsd, Ncoa3, Ncoa6, Ncoa7, Ncr1, Ndrg1,
Ndufa11, Ndufa7, Ndufs4, Ndufs8, Nek6, Neu2, Nfat5, Nfkbil1, Nfs1, Nherf1, Nherf4, Ninj1, Nipal4, Nkd2, Nlrp3, Nlrp5, Nme2, Nmt2, Nod2, Nol7, Notch3, Npas2, Npff, Npl, Nprl3,
Nptn, Nqo2, Nr4a3, Tec, Sf1, Nrip2, Nsdhl, Nsl1, Nuak1, Nuak2, Nub1, Nudc, Nudt15, Nudt17, Nudt8, Nup210l, Nxf1, Ofd1, Ogdh, Ogfrl1, Olig1, Opn1sw, Opn5, Oprl1, Oscar, Osm,
Otub1, Otub2, Otud3, Otx1, Oxct1, Oxr1, P2rx3, P4ha1, Paip2b, Pak1ip1, Pak2, Palm, Pank4, Pappa, Paqr6, Paqr7, Parl, Parvb, Patl1, Patz1, Pbx2, Pcbp2, Pcdh1, Pcdhgc4, Pcgf2,
Pcif1, Pctp, Pdc, Pdcd1lg2, Pde6h, Pde8a, Pde9a, Pdgfrl, Pdhx, Pdia2, Pdik1l, Pdxp, Pdzd11, Pear1, Pef1, Peli1, Peli3, Pepf, Per1, Pes1, Pex3, Pfn1, Pgam1, Pgam2, Pgam5,
Ggt1, Pggt1b, Pgk1, Pgk2, Pgm1, Phactr1, Phf12, Phf14, Phf20l1, Phf21a, Phgdh, Phlda1, Phospho1, Pi15, Pi4k2a, Pias3, Pigg, Pigx, Pik3ip1, Pik3r5, Pim3, Pip5kl1, Pitpnm1, Pla1a, Pla2g2a, Pla2g2e,
Plcd3, Plcg1, Pld1, Plekha1, Plekhg6, Plekhm1, Plekho1, Plscr3, Plxdc2, Plxna1, Pm20d1, Pml, Pmvk, Pnma3, Pnpla1, Pnpla5, Pnpo, Podxl2, Pofut2, Pold4, Poldip3, Pole3, Polr1a, Pom121, Pon1,
Popdc2, Ppil1, Ppil6, Ppm1g, Ppm1l, Ppme1, Ppp1r3g, Ppp2r5e, Ppp3r1, Pram1, Prcc, Prcp, Prex1, Prkaca, Prkag2, Prkar1a, Prlh, Prm2, Prpsap2, Prr11, Prr3, Prrt3, Prss23, Prtn3, Psmb3,
Ptges2, Ptges3, Ptms, Ptpn1, Ptpn13, Ptpn2, Ptprcap, Purb, Pmp22, Pygb, Qpct, Qsox1, Rab17, Rab36, Rab3il1, Rac1, Racgap1, Rad54b, Ralgapa1, Ranbp6, Ranbp9, Rapgef6, Rasal3, Rasgef1a, Raver2,
Rbks, Rbm15, Rbm17, Rbm34, Rbm41, Rbm47, Rbm4b, Rbpms, Rbpms2, Rchy1, Rcn2, Rdh10, Rdh11, Pan2, Reep5, Reep6, Rela, Ret, Rfx1, Rfx2, Rfx7, Rgs1, Rhbdd3, Rhou, Ripk1,
Rmnd1, Rmnd5b, Rnaseh2c, Rnd1, Rnf130, Rnf144a, Rnf180, Rnf181, Rnf186, Rnf187, Rnf34, Rnf41, Rnft2, Rnpepl1, Rock2, Rpap1, Rpl10a, Rpl23, Rpl3l, Rpl4, Rpl7, Rpl8, Rpn1, Rprd2, Rps19bp1,
Rps27a, Rps6kl1, Rsbn1, Rsph9, Rtn4, Rtn4rl1, Rufy4, Runx1, Runx3, Rxrb, Ryk, Ryr1, S100a9, Sack1f, Sacs, Safb2, Sall1, Sall4, Sart3, Saxo6, Sbno2, Scamp4, Scgb1a1, Scgn, Scin,
Scn3b, Sco2, Scoc, Sctr, Sdcbp, Sdhc, Sdhd, Sdk2, Sdsl, Sec11a, Secisbp2, Secisbp2l, Sema3f, Sema3g, Sema4d, Serinc2, Serpina9, Serpinb2, Serpinb5, Serpinb7, Serpinb9, Serpine1, Serpinf2, Setd5, Setdb1,
Sf3b2, Sf3b4, Sh3bp5l, Sh3gl3, Sharpin, Shd, Shisa5, Siglec1, Sik2, Sin3b, Sipa1l1, Sipa1l2, Sit1, Slain1, Slc12a5, Slc12a7, Slc16a6, Slc1a2, Slc25a19, Slc25a24, Slc25a25, Slc25a45, Slc30a2, Slc34a3, Slc35b4,
Slc35f4, Slc38a2, Slc39a7, Slc3a2, Slc44a3, Slc46a3, Slc48a1, Slc6a4, Slc6a9, Slc75a1, Slc7a3, Slc7a6os, Slc7a7, Sltm, Smap2, Smcr8, Smpd2, Snap29, Snap47, Snapc5, Snn, Snrnp27, Snx17, Snx22, Sobp,
Sox18, Sp1, Spag1, Spag4, Spata22, Spata2l, Spata3, Spc25, Spint2, Spred2, Sra1, Srf, Srpk1, Ssh2, Ssh3, Ssr2, Sstr4, St14, St3gal4, St3gal5, St6galnac3, Stambpl1, Stat1, Stat3, Stat5b,
Stbd1, Steap4, Stim2, Stk24, Stk36, Stom, Stra8, Stx12, Styxl1, Sult6b1, Suox, Supt3, Sync, Syncrip, Synj2bp, Syt11, Tab2, Tada3, Taf5l, Taok1, Tardbp, Tars2, Tatdn2, Tbc1d14, Tbc1d23,
Tbc1d24, Tbpl2, Tbx21, Tbxas1, Tcf19, Tcf4, Tchp, Tdrd9, Tekt3, Tgif1, Thoc5, Thra, Thumpd2, Tjap1, Tlk1, Tmbim6, Tmc8, Tmcc1, Tmed6, Tmed7, Tmem102, Tmem106a, Tmem106b, Tmem115, Tmem144,
Tmem150a, Tmem17, Tmem19, Tmem202, Tmem231, Tmem50a, Tmem50b, Tmem53, Tmpo, Tmprss7, Tnfaip3, Tnfaip8, Tnfrsf1a, Tnfsf13b, Tnfsf4, Tnip1, Tnip3, Tnk1, Tnnc1, Tnnc2, Tnp2, Tnxb, Tob2, Tomm20, Tomm20l,
Tor1b, Tra2a, Trabd, Traf1, Trappc3, Trappc4, Trappc5, Trem2, Trex2, Triap1, Trib1, Trim16, Trim23, Trim36, Trim46, Trim62, Trim7, Trim8, Trio, Trip12, Trnau1ap, Trnp1, Tsfm, Tsku, Tspan1,
Tsr2, Ttc33, Ttpa, Tuba1c, Tubb2a, Tulp1, Tulp4, Txndc8, Txnrd3, Tyro3, Ubash3b, Ube2l3, Ube2n, Ube2v1, Ube2v2, Ube2z, Ube4b, Ubtd1, Ufc1, Ugt1a1, Ulk3, Unc119b, Unc50, Unc5a, Unc5c,
Unc93b1, Unk, Uqcrfs1, Uros, Ush1g, Usp15, Usp17lc, Usp18, Usp27x, Usp48, Usp49, Vash2, Vcam1, Vopp1, Vps28, Vps41, Vps54, Vsig10, Wdr31, Wdr75, Wdr90, Wee1, Wfdc3, Wipf1, Wipf2,
Wnt10b, Xkr7, Xpo1, Xrcc3, Xtbd1, Xylt2, Ythdf1, Zap70, Zbtb1, Zbtb17, Zbtb2, Zbtb8os, Zc3h12c, Zc3h14, Zc3h15, Zc3h6, Zdhhc12, Zdhhc5, Zdhhc9, Zfr2, Zmat5, Zmynd8, Znrf4, Zp1, Zp3,
Zscan12, Zswim3, Zzz3

Gene list: SPI1 20176806 ChIP-Seq THIOMACROPHAGE Mouse
Study: PMID:20176806
